Organism: Homo sapiens
Source: Harmonizome dataset CTD Gene-Disease Associations
Set type: disease
Association: gene-disease associations by manual literature curation
Measurement: association by literature curation

Genes (7):
ITGB6, CYP2A6, HMOX1, MMP12, TGFB1, EPHX1, SERPINA1

Gene set: Pulmonary Emphysema
Link: http://ctdbase.org/detail.go?type=disease&acc=MESH:D011656
